Organism: Saccharomyces cerevisiae S288C
Source: Gene Ontology annotations
Aspect: molecular function
Evidence codes: IDA direct assay; IEA electronic annotation

Genes annotated directly (2):
- CDA2 (chitin deacetylase CDA2): enables, IDA PMID:11812231
- DAL1 (allantoinase): enables, IEA

GO term: cobalt ion binding
Binding to a cobalt ion (Co2+).
Identifier: GO:0050897
Synonyms: Co ion binding; cobalt binding
Parent terms: is a transition metal ion binding
